MP_INCREASED_ABDOMINAL_ADIPOSE_TISSUE_AMOUNT
Mus musculus, MSigDB 2026.2.Mm, Mammalian Phenotype Ontology

increase in amount of adipose tissue associated with internal organs

Exact source: MP:0020411

Members (12):
Rai1 Clec2h Bbs4 Wrn Ppp1r3a Cyp19a1 Pnliprp1 Csf2 Lpo Terf2ip Otud3 Cyp4x1
